Disease: Niemann-Pick disease
Species: Rattus norvegicus
Database: Rat Genome Database disease ontology annotations
Description: A sphingoliidosis characterized by the accumulation of the lipid sphingomyelin in lysosomes in cells.
Identifier: DOID:14504
Synonyms: lipoid histiocytosis; Niemann Pick diseases; sphingomyelinase deficiencies; sphingomyelinase deficiency; sphingomyelinase deficiency disease; sphingomyelin lipidosis
Parent terms: is a sphingolipidosis; is a non-Langerhans-cell histiocytosis
Child terms with annotated genes: Niemann-Pick disease type A (3); Niemann-Pick disease type B (1); Niemann-Pick disease type C1 (9); Niemann-Pick disease type C2 (2)
Evidence codes: ISO sequence orthology; ISS sequence or structural similarity

Genes annotated directly (4):
- Abl1 (ABL proto-oncogene 1, non-receptor tyrosine kinase): ISO PMID:20883783
- Npc1 (NPC intracellular cholesterol transporter 1): ISO from ClinVar PMID:25741868; ISS from MouseDO
- Npc2 (NPC intracellular cholesterol transporter 2): ISO PMID:11567215; ISO from ClinVar PMID:25741868; ISS from MouseDO
- Smpd1 (sphingomyelin phosphodiesterase 1): ISO from ClinVar PMID:12369017; ISO from CTD PMID:12631268; ISS from MouseDO | susceptibility, ISO PMID:12556236

Further genes annotated to more specific terms (6):
Abcb7, Col5a2, Itpr1, Jak2, Lipa, Stat3
